microRNA set: PHF5A
Species: Homo sapiens
Database: miEAA, miRTarBase mature

microRNAs (31):
- hsa-miR-1260b
- hsa-miR-1537-5p
- hsa-miR-202-5p
- hsa-miR-204-3p
- hsa-miR-20b-3p
- hsa-miR-3160-3p
- hsa-miR-3187-3p
- hsa-miR-3192-5p
- hsa-miR-377-5p
- hsa-miR-4297
- hsa-miR-4314
- hsa-miR-4487
- hsa-miR-4529-5p
- hsa-miR-4540
- hsa-miR-455-3p
- hsa-miR-4646-5p
- hsa-miR-4718
- hsa-miR-4747-5p
- hsa-miR-4999-5p
- hsa-miR-5196-5p
- hsa-miR-558
- hsa-miR-5581-5p
- hsa-miR-6086
- hsa-miR-619-5p
- hsa-miR-627-5p
- hsa-miR-6499-3p
- hsa-miR-6506-5p
- hsa-miR-6516-5p
- hsa-miR-6734-3p
- hsa-miR-6838-3p
- hsa-miR-924
